Organism: Homo sapiens
Source: DisGeNET, all sources
Class: Disease or Syndrome

Score 0.1 to 0.3 (20):
- KRT14 (keratin 14)
- CARD14 (caspase recruitment domain family member 14)
- DSP (desmoplakin)
- LORICRIN (loricrin cornified envelope precursor protein)
- MVD (mevalonate diphosphate decarboxylase)
- MVK (mevalonate kinase)
- TGM1 (transglutaminase 1)
- CLDN1 (claudin 1)
- PMVK (phosphomevalonate kinase)
- SPINK5 (serine peptidase inhibitor Kazal type 5)
- NLRP1 (NLR family pyrin domain containing 1)
- IL36RN (interleukin 36 receptor antagonist)
- NSDHL (NAD(P) dependent 3-beta-hydroxysteroid dehydrogenase NSDHL)
- MBTPS2 (membrane bound transcription factor peptidase, site 2)
- POMP (proteasome maturation protein)
- RHBDF2 (rhomboid 5 homolog 2)
- CYP4F22 (cytochrome P450 family 4 subfamily F member 22)
- TRPV3 (transient receptor potential cation channel subfamily V member 3)
- NIPAL4 (NIPA like domain containing 4)
- FLG2 (filaggrin 2)

Score below 0.1, mostly text-mined (11):
DNASE1L2, IL23A, ATP2A2, DNASE2, ENO1, TNC, ID4, IL17A, LCN2, TREX2, SUV39H2

Disease: Parakeratosis
UMLS: C0030436
